Organism: Homo sapiens
Source: Harmonizome dataset GO Biological Process Annotations 2023
Set type: biological process
Association: gene-biological process associations from curated gene annotations
Measurement: association by literature curation

Genes (138):
- ABCB8 (ATP binding cassette subfamily B member 8)
- ABCC8 (ATP binding cassette subfamily C member 8)
- ABCC9 (ATP binding cassette subfamily C member 9)
- ATP12A (ATPase H+/K+ transporting non-gastric alpha2 subunit)
- ATP1A1 (ATPase Na+/K+ transporting subunit alpha 1)
- ATP1A2 (ATPase Na+/K+ transporting subunit alpha 2)
- ATP1A3 (ATPase Na+/K+ transporting subunit alpha 3)
- ATP1A4 (ATPase Na+/K+ transporting subunit alpha 4)
- ATP1B1 (ATPase Na+/K+ transporting subunit beta 1)
- ATP1B2 (ATPase Na+/K+ transporting subunit beta 2)
- ATP1B3 (ATPase Na+/K+ transporting subunit beta 3)
- ATP4A (ATPase H+/K+ transporting subunit alpha)
- ATP4B (ATPase H+/K+ transporting subunit beta)
- CCDC51 (coiled-coil domain containing 51)
- FXYD2 (FXYD domain containing ion transport regulator 2)
- GHITM (growth hormone inducible transmembrane protein)
- HCN1 (hyperpolarization activated cyclic nucleotide gated potassium channel 1)
- HCN2 (hyperpolarization activated cyclic nucleotide gated potassium and sodium channel 2)
- HCN3 (hyperpolarization activated cyclic nucleotide gated potassium channel 3)
- HCN4 (hyperpolarization activated cyclic nucleotide gated potassium channel 4)
- HPN (hepsin)
- KCNA1 (potassium voltage-gated channel subfamily A member 1)
- KCNA10 (potassium voltage-gated channel subfamily A member 10)
- KCNA2 (potassium voltage-gated channel subfamily A member 2)
- KCNA3 (potassium voltage-gated channel subfamily A member 3)
- KCNA4 (potassium voltage-gated channel subfamily A member 4)
- KCNA5 (potassium voltage-gated channel subfamily A member 5)
- KCNA6 (potassium voltage-gated channel subfamily A member 6)
- KCNA7 (potassium voltage-gated channel subfamily A member 7)
- KCNB1 (potassium voltage-gated channel subfamily B member 1)
- KCNB2 (potassium voltage-gated channel subfamily B member 2)
- KCNC1 (potassium voltage-gated channel subfamily C member 1)
- KCNC2 (potassium voltage-gated channel subfamily C member 2)
- KCNC3 (potassium voltage-gated channel subfamily C member 3)
- KCNC4 (potassium voltage-gated channel subfamily C member 4)
- KCND1 (potassium voltage-gated channel subfamily D member 1)
- KCND2 (potassium voltage-gated channel subfamily D member 2)
- KCND3 (potassium voltage-gated channel subfamily D member 3)
- KCNE1 (potassium voltage-gated channel subfamily E regulatory subunit 1)
- KCNE2 (potassium voltage-gated channel subfamily E regulatory subunit 2)
- KCNE3 (potassium voltage-gated channel subfamily E regulatory subunit 3)
- KCNE4 (potassium voltage-gated channel subfamily E regulatory subunit 4)
- KCNE5 (potassium voltage-gated channel subfamily E regulatory subunit 5)
- KCNF1 (potassium voltage-gated channel modifier subfamily F member 1)
- KCNG1 (potassium voltage-gated channel modifier subfamily G member 1)
- KCNG2 (potassium voltage-gated channel modifier subfamily G member 2)
- KCNG3 (potassium voltage-gated channel modifier subfamily G member 3)
- KCNG4 (potassium voltage-gated channel modifier subfamily G member 4)
- KCNH1 (potassium voltage-gated channel subfamily H member 1)
- KCNH2 (potassium voltage-gated channel subfamily H member 2)
- KCNH3 (potassium voltage-gated channel subfamily H member 3)
- KCNH4 (potassium voltage-gated channel subfamily H member 4)
- KCNH5 (potassium voltage-gated channel subfamily H member 5)
- KCNH6 (potassium voltage-gated channel subfamily H member 6)
- KCNH7 (potassium voltage-gated channel subfamily H member 7)
- KCNH8 (potassium voltage-gated channel subfamily H member 8)
- KCNIP2 (potassium voltage-gated channel interacting protein 2)
- KCNJ1 (potassium inwardly rectifying channel subfamily J member 1)
- KCNJ10 (potassium inwardly rectifying channel subfamily J member 10)
- KCNJ11 (potassium inwardly rectifying channel subfamily J member 11)
- KCNJ12 (potassium inwardly rectifying channel subfamily J member 12)
- KCNJ13 (potassium inwardly rectifying channel subfamily J member 13)
- KCNJ14 (potassium inwardly rectifying channel subfamily J member 14)
- KCNJ15 (potassium inwardly rectifying channel subfamily J member 15)
- KCNJ16 (potassium inwardly rectifying channel subfamily J member 16)
- KCNJ18 (potassium inwardly rectifying channel subfamily J member 18)
- KCNJ2 (potassium inwardly rectifying channel subfamily J member 2)
- KCNJ3 (potassium inwardly rectifying channel subfamily J member 3)
- KCNJ4 (potassium inwardly rectifying channel subfamily J member 4)
- KCNJ5 (potassium inwardly rectifying channel subfamily J member 5)
- KCNJ6 (potassium inwardly rectifying channel subfamily J member 6)
- KCNJ8 (potassium inwardly rectifying channel subfamily J member 8)
- KCNJ9 (potassium inwardly rectifying channel subfamily J member 9)
- KCNK1 (potassium two pore domain channel subfamily K member 1)
- KCNK10 (potassium two pore domain channel subfamily K member 10)
- KCNK12 (potassium two pore domain channel subfamily K member 12)
- KCNK13 (potassium two pore domain channel subfamily K member 13)
- KCNK15 (potassium two pore domain channel subfamily K member 15)
- KCNK16 (potassium two pore domain channel subfamily K member 16)
- KCNK17 (potassium two pore domain channel subfamily K member 17)
- KCNK18 (potassium two pore domain channel subfamily K member 18)
- KCNK2 (potassium two pore domain channel subfamily K member 2)
- KCNK3 (potassium two pore domain channel subfamily K member 3)
- KCNK4 (potassium two pore domain channel subfamily K member 4)
- KCNK5 (potassium two pore domain channel subfamily K member 5)
- KCNK6 (potassium two pore domain channel subfamily K member 6)
- KCNK7 (potassium two pore domain channel subfamily K member 7)
- KCNK9 (potassium two pore domain channel subfamily K member 9)
- KCNN1 (potassium calcium-activated channel subfamily N member 1)
- KCNN2 (potassium calcium-activated channel subfamily N member 2)
- KCNN3 (potassium calcium-activated channel subfamily N member 3)
- KCNN4 (potassium calcium-activated channel subfamily N member 4)
- KCNQ1 (potassium voltage-gated channel subfamily Q member 1)
- KCNQ2 (potassium voltage-gated channel subfamily Q member 2)
- KCNQ3 (potassium voltage-gated channel subfamily Q member 3)
- KCNQ4 (potassium voltage-gated channel subfamily Q member 4)
- KCNQ5 (potassium voltage-gated channel subfamily Q member 5)
- KCNS1 (potassium voltage-gated channel modifier subfamily S member 1)
- KCNS2 (potassium voltage-gated channel modifier subfamily S member 2)
- KCNS3 (potassium voltage-gated channel modifier subfamily S member 3)
- KCNT2 (potassium sodium-activated channel subfamily T member 2)
- KCNV1 (potassium voltage-gated channel modifier subfamily V member 1)
- KCNV2 (potassium voltage-gated channel modifier subfamily V member 2)
- LETM1 (leucine zipper and EF-hand containing transmembrane protein 1)
- LOC102723475 (potassium voltage-gated channel subfamily E regulatory subunit 1B)
- LRRC26 (leucine rich repeat containing 26)
- LRRC38 (leucine rich repeat containing 38)
- LRRC52 (leucine rich repeat containing 52)
- LRRC55 (leucine rich repeat containing 55)
- NALCN (sodium leak channel, non-selective)
- PKD2 (polycystin 2, transient receptor potential cation channel)
- PKD2L1 (polycystin 2 like 1, transient receptor potential cation channel)
- SLC12A1 (solute carrier family 12 member 1)
- SLC12A2 (solute carrier family 12 member 2)
- SLC12A3 (solute carrier family 12 member 3)
- SLC12A4 (solute carrier family 12 member 4)
- SLC12A5 (solute carrier family 12 member 5)
- SLC12A6 (solute carrier family 12 member 6)
- SLC12A7 (solute carrier family 12 member 7)
- SLC12A8 (solute carrier family 12 member 8)
- SLC12A9 (solute carrier family 12 member 9)
- SLC1A3 (solute carrier family 1 member 3)
- SLC24A1 (solute carrier family 24 member 1)
- SLC24A2 (solute carrier family 24 member 2)
- SLC24A3 (solute carrier family 24 member 3)
- SLC24A4 (solute carrier family 24 member 4)
- SLC9A1 (solute carrier family 9 member A1)
- SLC9A2 (solute carrier family 9 member A2)
- SLC9A3 (solute carrier family 9 member A3)
- SLC9A4 (solute carrier family 9 member A4)
- SLC9A5 (solute carrier family 9 member A5)
- SLC9A6 (solute carrier family 9 member A6)
- SLC9A7 (solute carrier family 9 member A7)
- SLC9A8 (solute carrier family 9 member A8)
- SLC9A9 (solute carrier family 9 member A9)
- SLC9C1 (solute carrier family 9 member C1)
- SLC9C2 (solute carrier family 9 member C2 (putative))
- TMEM175 (transmembrane protein 175)

Gene list: potassium ion transmembrane transport
A process in which a potassium ion is transported from one side of a membrane to the other. (Gene Ontology, GO_0071805)
Link: http://amigo.geneontology.org/amigo/term/GO_0071805
